LCE3E (Homo sapiens): relations recorded in curated interaction databases

LCE3E interacts with ADAMTSL4 (IntAct/BioGRID) [PMID 25416956, 32296183]; ALPP (IntAct/BioGRID) [PMID 32296183]; CYSRT1 (IntAct/BioGRID) [PMID 32296183]; EFEMP2 (IntAct/BioGRID) [PMID 32296183]; GRN (IntAct/BioGRID) [PMID 32296183]; GSC2 (IntAct/BioGRID) [PMID 32296183]; HOXA1 (IntAct/BioGRID) [PMID 25416956]; KPRP (IntAct/BioGRID) [PMID 32296183]; KRT31 (IntAct/BioGRID) [PMID 32296183]; KRT40 (IntAct/BioGRID) [PMID 25416956]; KRTAP1-1 (IntAct/BioGRID) [PMID 32296183]; KRTAP1-3 (IntAct/BioGRID) [PMID 32296183]; KRTAP10-1 (BioGRID) [PMID 25416956, 32296183]; KRTAP10-3 (BioGRID) [PMID 25416956]; KRTAP10-5 (IntAct/BioGRID) [PMID 25416956, 32296183]; KRTAP10-6 (IntAct/BioGRID) [PMID 32296183]; KRTAP10-7 (IntAct/BioGRID) [PMID 25416956, 32296183]; KRTAP10-8 (IntAct/BioGRID) [PMID 25416956, 32296183]; KRTAP10-9 (IntAct/BioGRID) [PMID 25416956, 32296183]; KRTAP12-3 (IntAct/BioGRID) [PMID 32296183]; KRTAP3-2 (IntAct/BioGRID) [PMID 25416956]; KRTAP3-3 (IntAct/BioGRID) [PMID 32296183]; KRTAP4-1 (IntAct/BioGRID) [PMID 32296183]; KRTAP4-11 (IntAct/BioGRID) [PMID 32296183]; KRTAP4-12 (IntAct/BioGRID) [PMID 25416956, 32296183].
LCE3E interacts with KRTAP4-2 (IntAct/BioGRID) [PMID 25416956, 32296183]; KRTAP4-4 (IntAct/BioGRID) [PMID 32296183]; KRTAP4-5 (IntAct/BioGRID) [PMID 32296183]; KRTAP5-11 (IntAct/BioGRID) [PMID 32296183]; KRTAP5-2 (IntAct/BioGRID) [PMID 32296183]; KRTAP5-3 (IntAct/BioGRID) [PMID 32296183]; KRTAP5-6 (IntAct/BioGRID) [PMID 32296183]; KRTAP5-7 (IntAct/BioGRID) [PMID 32296183]; KRTAP5-9 (IntAct/BioGRID) [PMID 25416956, 32296183]; KRTAP6-3 (BioGRID) [PMID 32296183]; KRTAP9-2 (IntAct/BioGRID) [PMID 25416956, 32296183]; KRTAP9-3 (IntAct/BioGRID) [PMID 32296183]; KRTAP9-4 (IntAct/BioGRID) [PMID 25416956]; KRTAP9-8 (IntAct/BioGRID) [PMID 32296183]; MACO1 (IntAct/BioGRID) [PMID 32296183]; MDFI (IntAct/BioGRID) [PMID 25416956, 32296183]; NBPF19 (BioGRID) [PMID 32296183]; NOTCH2NLA (IntAct/BioGRID) [PMID 25416956, 31515488, 32296183]; NOTCH2NLC (IntAct) [PMID 32296183]; NXF1 (IntAct/BioGRID) [PMID 32296183]; PLSCR2 (IntAct/BioGRID) [PMID 32296183]; RGS17 (IntAct/BioGRID) [PMID 32296183]; RGS20 (IntAct/BioGRID) [PMID 25416956, 32296183]; SPRY2 (IntAct/BioGRID) [PMID 25416956]; SPRY3 (IntAct/BioGRID) [PMID 32296183].
LCE3E interacts with TRIM42 (IntAct/BioGRID) [PMID 32296183]; VWC2 (IntAct/BioGRID) [PMID 32296183].